PD086225
Homo sapiens, Probes & Drugs

Targets (4):
- CTSS (cathepsin S): biochemical pActivity 7.98
- CTSK (cathepsin K): biochemical pActivity 7.51
- CTSL (cathepsin L): biochemical pActivity 6.37
- CTSB (cathepsin B): biochemical pActivity 6.55
